Organism: Canis lupus familiaris
Source: Gene Ontology annotations
Aspect: molecular function
Evidence codes: IBA biological aspect of ancestor; IEA electronic annotation

Genes annotated directly (2):
- C8G: enables, IEA
- CD59 (CD59 molecule): enables, IBA; IEA

Further genes annotated to more specific terms (12):
- A0A8I3N075
- A0A8I3RSN2
- C1QBP
- CALR (calreticulin)
- CD93 (CD93 molecule)
- CFH
- CFHR5
- CRP (C-reactive protein)
- MASP2 (MBL associated serine protease 2)
- PHB1 (prohibitin 1)
- PTX3 (pentraxin 3)
- VSIG4 (V-set and immunoglobulin domain containing 4)

GO term: complement binding
Binding to a component or product of the complement cascade.
Identifier: GO:0001848
Parent terms: is a protein binding
Child terms with annotated genes: complement component C1q complex binding (5); complement component C3a binding (1); complement component C3b binding (6); complement component C4b binding (1)
